lower respiratory tract disease
Homo sapiens, Harmonizome dataset DISEASES Experimental Gene-Disease Association Evidence Scores

A respiratory system disease which involves the lower respiratory tract. (Human Disease Ontology, DOID_0050161)

Set type: disease
Association: gene-disease associations by integrating evidence from experimental studies
Measurement: genetic association by data aggregation from genome-wide association and other genetic association studies

Genes (233):
MUC2, GSTCD, ZPBP2, NOTCH4, IKZF3, DSP, TERT, INTS12, MFAP2, PBX2, TSLP, MAPT, CHI3L1, CRB1, STAC2, IKZF4, SLC30A8, LRRC34, TNS1, DPP9, TWIST2, USP38, IL33, HLA-DQA2, TOP2A,
IVD, HTR4, CFDP1, FAM13A, CCDC38, CDK2, ADAM19, NCR3, ZSCAN31, ZKSCAN3, HLA-DPA1, HNMT, ADGRG6, IL18R1, IL33R, NRG1, MAGEE1, RAB4B, HLA-DOA, PYHIN1, SMAD3, GSDMA, ATP11A, ARMC2, AZGP1P1,
LINC02869, ANTXR1, C1orf53, IL2RB, ORMDL3, STN1, SUMF1, EMSY, HLA-DQA1, SPATA9, IL6R, MRPS6, MECOM, PDE4D, FTO, PTCH1, TUSC3, PID1, DENND1B, ASB1, GAB1, DMRTB1, LDB2, DAAM2, RORA,
THSD4, HHIP, GSDMB, HYKK, CD96, OR5V1, IL13, ARHGEF38, CHRNA5, DEPTOR, MSH6, SLC22A5, WWOX, TSPYL1, CDYL, CDC123, RAD50, TSPYL4, ST8SIA2, PLCE1, PRKAA2, ANXA5, PRKG1, RBM19, CCDC91,
BICD1, SYNE2, TET2, ERO1B, CHCHD2P9, SVEP1, ADCY2, SPATA13, MAP3K2, LY6G6F, NT5DC1, DCDC2, PCDH8, KYAT3, MICB, PTPRD, ZNF462, TMEM163, DLG2, RARB, KCNMA1, PCDH15, TAF7, IREB2, SPATS2L,
CTNNA3, SNURF, RIPOR2, AKAP13, ITGA1, PLXNA4, VPS53, FBXO38, CALN1, SCG3, PPP1R14C, CARINH, COL1A2, VAT1L, CHRNA3, MARCHF5, LRMDA, FMO4, ARHGEF10, SLC24A3, PDZRN3, ACKR3, DCLK1, PGBD1, ADARB1,
ZNF665, DNAJC1, CNIH3, ACO1, ZNF28, DEUP1, SNRPF, APP, PCDH9, MMP15, CIMIP1, TRIM71, NWD2, C15orf32, DKK2, NDFIP1, SNTG1, ZNF644, PDIA4, ANXA2, RAB5B, SLC16A10, ANK1, RHBDD1, SEZ6L,
KCNS3, DLEU1, SCAND3, TRIM27, SRP72, CDH23, NID2, LRRC9, PDE9A, VSIR, ADARB2, LCE3C, NTN4, TBCK, TMEM72, CTNND2, TBXT, AGL, CBLN2, GNGT1, MPP7, KANSL1, RPL10AP3, USP15, PRKCE,
WDR11, WNT3, MLLT3, PTPRH, SEMA3D, SEMA7A, GTF2H4, ITPR1, SOX30, HNF1B, SECTM1, CDRT4, MAVS, MAP3K13, KANK1, NUCKS1, S100B, CSMD1, CPO, DUSP23, DENND1A, ABT1, TRPM8, HERC5, COL22A1,
CNTLN, SEPTIN9, ZNF311, SYT10, GSTO2, TRPC6, KCNH5, FHIT
